Organism: Mus musculus
Source: Gene Ontology annotations
Aspect: cellular component
Evidence codes: IEA electronic annotation; ISO sequence orthology

Genes annotated directly (1):
- Calcr: part of, IEA; ISO

GO term: amylin receptor complex 2
A G protein-coupled receptor complex that serves as a receptor for amylin polypeptide (AMY) and consists of a calcitonin receptor (CTR/CALCR) and a receptor activity-modifying protein (RAMP) 2. Amylin receptor complex 2 (AMY2) also serves as a receptor for adrenomedullin (AM/ADM).
Identifier: GO:0150057
Synonyms: AMY2 complex
Parent terms: is a amylin receptor complex
